Organism: Canis lupus familiaris
Source: Gene Ontology annotations
Aspect: biological process
Evidence codes: IEA electronic annotation

Genes annotated directly (1):
- APOH (apolipoprotein H): involved in, IEA

Further genes annotated to more specific terms (5):
- F12 (coagulation factor XII)
- HRG (histidine rich glycoprotein)
- SERPINE1 (serpin family E member 1)
- SERPINF2 (serpin family F member 2)
- THBS1 (thrombospondin 1)

GO term: regulation of fibrinolysis
Any process that modulates the frequency, rate or extent of fibrinolysis, an ongoing process that solubilizes fibrin, resulting in the removal of small blood clots.
Identifier: GO:0051917
Parent terms: is a regulation of blood coagulation
Regulates: regulates fibrinolysis
Child terms with annotated genes: negative regulation of fibrinolysis (5); positive regulation of fibrinolysis (1)
